Organism: Homo sapiens
Source: Probes & Drugs

Targets (4):
- NPC1 (NPC intracellular cholesterol transporter 1): biochemical pActivity 5.45
- RAB9A (RAB9A, member RAS oncogene family): biochemical pActivity 5.4
- KMT2A (lysine methyltransferase 2A): biochemical pActivity 5.3
- MEN1 (menin 1): biochemical pActivity 5.3

Compound: WAY-346646
